Organism: Saccharomyces cerevisiae S288C
Source: Alliance of Genome Resources disease annotations
Evidence codes: IEA electronic annotation

Associated genes (1):
- TUB2 (beta-tubulin): implicated via orthology, IEA based on TUBB4A (Hsa), Tubb4a (Mmu)

Disease: hypomyelinating leukodystrophy 6
A hypomyelinating leukodystrophy characterized by infant or early childhood onset of delayed motor development and gait instability, followed by extrapyramidal movement disorders, progressive spastic tetraplegia, ataxia, hypomyelination, cerebellar atrophy, and atrophy or disappearance of the putamen that has material basis in heterozygous mutation in the TUBB4A gene on chromosome 19p13.
Identifier: DOID:0060798
Synonyms: H-ABC; HABC; HLD6; hypomyelinating leukodystrophy with atrophy of the basal ganglia and cerebellum; hypomyelination with atrophy of basal ganglia and cerebellum
Parent terms: is a autosomal dominant disease; is a hypomyelinating leukodystrophy
